mature B cell differentiation involved in immune response (GO:0002313)
Homo sapiens, miEAA, GO Annotations indirect mature

microRNAs (36):
- hsa-miR-106a-5p
- hsa-miR-106b-5p
- hsa-miR-1245b-3p
- hsa-miR-1270
- hsa-miR-129-5p
- hsa-miR-1303
- hsa-miR-17-5p
- hsa-miR-18a-5p
- hsa-miR-20a-5p
- hsa-miR-20b-5p
- hsa-miR-2113
- hsa-miR-2278
- hsa-miR-26b-5p
- hsa-miR-27a-5p
- hsa-miR-31-5p
- hsa-miR-3153
- hsa-miR-335-5p
- hsa-miR-3682-5p
- hsa-miR-3688-5p
- hsa-miR-4330
- hsa-miR-4474-3p
- hsa-miR-4531
- hsa-miR-4668-5p
- hsa-miR-4683
- hsa-miR-5010-3p
- hsa-miR-519d-3p
- hsa-miR-526b-3p
- hsa-miR-571
- hsa-miR-620
- hsa-miR-6733-5p
- hsa-miR-6739-5p
- hsa-miR-6809-5p
- hsa-miR-6832-3p
- hsa-miR-7108-5p
- hsa-miR-891a-3p
- hsa-miR-93-5p
